# 19838208-TableS2

Organism: Homo sapiens
Source: Harmonizome dataset GeneSigDB Published Gene Signatures
Set type: PubMedID
Association: gene-PubMedID associations by PubMedID of publication reporting gene signature
Measurement: association by data aggregation

Genes (166):
LIN7B, LDLR, CPVL, IQGAP3, CCDC69, SERPINA5, STMN3, FUCA1, IRAK2, ISL1, CXADR, CRAT, KRT7, CXCR4, GPT, CRYAB, NUSAP1, ANKRD20A11P, ETV5, ZNF488, ABCC3, UBAP1, LAPTM5, ELF3, ID1,
ACTA2, PDK4, ABCA3, SIGIRR, UBE2C, PLA2G4F, ASPM, CES2, ARHGDIB, CYP4F3, RIN1, CDCA5, PHF19, HSPB3, FUT3, MMP28, UGT1A6, THBS1, RARRES1, DOCK10, UHRF1, LCN2, CDCA7, PSCA, LY6E,
SLC25A51, E2F2, TUT7, AZGP1, C1orf116, TSPAN1, DENND2D, GPNMB, CDC42EP2, GALNT3, GSTA4, IFITM1, CFI, CNN3, FLRT3, HSPB1, AOPEP, TNNI2, PHGDH, ATP10B, FOXQ1, TUBB3, CYP4F12, ID3, HACD4,
ALDH3A1, TLL1, CD36, RERG, DTL, ACSS1, FRMPD1, TCEAL3, RHOBTB3, SLC6A14, CCNA2, FAP, ST3GAL5, EEF1A2, ST6GALNAC2, CCL2, DUSP23, KLK7, TOP2A, FGFBP1, EPHA2, PRKD1, MCM7, AURKB, CAMK2B,
CDH13, ATP6V1B1, MT1G, KRT13, PMP22, FARP1, HRK, SPRED1, STC1, LFNG, ITGA10, ADH1A, AQP3, LRG1, ARID5B, PIR, ABLIM2, TUBG2, HMMR, PKP2, ELAVL2, RAD51AP1, CAMK2N1, TMEM125, GLDC,
KIF2C, TNFSF12, IFITM3, CCNB1, ITGB2, SERPINF2, PCSK1N, TACC2, CCNB2, ICA1, SPRY1, EMP3, MYO5C, KRT10, SERPINB1, ID2, TUFT1, PRC1, CDT1, IMPA2, ZBTB5, ZNF600, PLEK2, TESK1, MCM5,
CA12, PAK3, CNTNAP1, EXO1, IGFBP5, CYP1B1, CLDN1, TROAP, MT2A, CAT, CENPF, MGP, DDAH1, RAPGEF3, SLCO2A1, AKR1C3

Study: PMID:19838208
Link: http://genesigdb.org/genesigdb/signaturedetail.jsp?signatureId=19838208-TableS2
